GO term: poly(A) RNA polymerase activity
Species: Xenopus laevis
Database: Gene Ontology annotations
Description: Catalysis of the reaction: ATP + RNA(n) = diphosphate + RNA(n)-3'-adenine ribonucleotide. The primer may be an RNA or DNA fragment, or oligo(A) bearing a 3'-OH terminal group.
Identifier: GO:1990817
Synonyms: polynucleotide adenylyltransferase activity; RNA adenylating enzyme; RNA adenyltransferase activity; RNA adenylyltransferase activity
Parent terms: is a adenylyltransferase activity
Aspect: molecular function
Evidence codes: IEA electronic annotation; ISS sequence or structural similarity

Genes annotated directly (1):
- tent2.S (terminal nucleotidyltransferase 2 S homeolog): enables, IEA; ISS

Genes annotated directly: enables, IEA (11):
- papola.L (poly(A) polymerase alpha L homeolog)
- papola.S (poly(A) polymerase alpha S homeolog)
- papolg.L (poly(A) polymerase gamma L homeolog)
- tent2.L (terminal nucleotidyltransferase 2 L homeolog)
- tent4b.L (terminal nucleotidyltransferase 4B L homeolog)
- tent5a.L (terminal nucleotidyltransferase 5A L homeolog)
- tent5a.S (terminal nucleotidyltransferase 5A S homeolog)
- tent5b.S (terminal nucleotidyltransferase 5B S homeolog)
- tent5c.L (terminal nucleotidyltransferase 5C L homeolog)
- tent5d.L (terminal nucleotidyltransferase 5D L homeolog)
- tent5d.S (terminal nucleotidyltransferase 5D S homeolog)
